# mesenchymal stem cell maintenance involved in nephron morphogenesis

Organism: Rattus norvegicus
Source: Gene Ontology annotations
Aspect: biological process
Evidence codes: ISO sequence orthology

The process in which an organism retains a population of mesenchymal stem cells that contributes to the shaping of a nephron. A mesenchymal stem cell is a cell that retains the ability to divide and proliferate throughout life to provide progenitor cells that can differentiate into specialized mesenchymal cells.

Genes annotated directly (2):
- Six2 (SIX homeobox 2): involved in, ISO
- Wnt9b (Wnt family member 9B): acts upstream of or within, ISO

Further genes annotated to more specific terms (1):
Sall1

Identifier: GO:0072038
Parent terms: is a somatic stem cell population maintenance; part of nephron morphogenesis
Child terms with annotated genes: mesenchymal stem cell maintenance involved in metanephric nephron morphogenesis (1)
